Organism: Homo sapiens
Source: Enrichr library Enrichr Users Contributed Lists 2020
Set type: gene lists contributed by users
Resource: https://maayanlab.cloud/Enrichr

Genes (201):
FLII, EIF4G2, RPL7, RPL14, RPS7, MYH9, RPL27A, HDLBP, PRRC2A, HNRNPU, TPI1, CALM3, ENO1, HNRNPA2B1, ITGA3, NUCLEOLIN, CBX1, PTMA, MCM4, EIF2S3B, PGAM4, ATAD2, HNRNPK, PRPF8, EIF2S3,
P4HB, PABPC1, RPS19, RPL13, SCD, FSTL1, HSP90AB1, HNRNPC, NFE2L1, HNRNPCL4, ACLY, EIF5A, APP, CLIC4, HNRNPCL2, VCL, RPL3, RPS20, HSP90AA1, HIF1A, NME2P1, ACTN1, RPS11, RPL17, MYBL2,
UBC, CFL1, RPLP1, HNRNPA1L2, FN1, FTH1, HSP90AB3P, IMPDH2, EIF3E, PRKDC, CDKN2A, EIF4A1, RBBP7, PTBP1, ACTB, RPS3, RPL28, RPL18, TMEM123, SERBP1, NONO, CSDE1, TLN1, LDHB, ACTG1,
RPS3A, NAP1L1, DEK, RPS6, RPL18A, RPS10, KPNB1, RPS12, EEF1D, PLEC, GAPDH, FLNB, RACK1, TPM2, ANXA2, HNRNPH1, RPSA2, RPL32, XRCC6, HSPA8, RPL12, PGK1, RPS4X, RPL8, CNOT1,
EEF1A1P5, YBX1, PABPC3, ARCN1, RPL7A, RPS23, KRT18, RPL11, TMSB10, RPSA, NPEPPS, TPM4, KHSRP, PSIP1, EIF4B, SPARC, ACTN4, FLNA, RPL26, RHOA, PFN1, HMGA1, EIF4G1, RPS2, TPT1P8,
TKT, EEF2, ANXA2P2, NME1-NME2, PGAM1, FASN, RPL4, RPLP0P6, RBM25, RPL26L1, ILF3, MAP4, RPLP0, NPM1, RRM2, HSP90B1, MTHFD1, CANX, USP22, TPT1, HNRNPF, COL6A2, RPL23A, PPIA, ITGB1,
UBB, COL5A2, HNRNPA1L3, RPL23, HYOU1, SRSF5, CALR, RPL19, RPS25, EEF1G, RPS18, HSP90AA4P, FTL, SRRM2, SNRNP200, NME2, ZFP36L1, RPL15, TUBA1B, ALDOA, HSP90B2P, RPL37, YWHAE, EEF1A1, LDHA,
RPL13A, HNRNPA1, RPS17, DNMT1, DDX5, RPS8, TUBA1C, EIF5AL1, ANXA5, HNRNPUL1, RPL29, GNAS, HNRNPCL1, VIM, TUBB, HSPD1, RPL6, ADAM9, COL6A1, RPL5, RPS24, KRT8, PTGES3, MSN, GOT2,
PKM

Set: 200 most highly expressed genes in HTR8/SVneo (GSE85995)
Study: GSE85995
